GO0002755 myd88 dependent toll like receptor signaling pathway
Mus musculus, miEAA, miRWalk GO mature

microRNAs (3):
- mmu-miR-19b-3p
- mmu-miR-1a-3p
- mmu-miR-124-3p
